mRNA 3'-UTR AU-rich region binding
Drosophila melanogaster, Gene Ontology annotations

Binding to a region containing frequent adenine and uridine bases within the 3' untranslated region of a mRNA molecule or in pre-mRNA intron. The ARE-binding element consensus is UUAUUUAUU. ARE-binding proteins control the stability and/or translation of mRNAs.

Identifier: GO:0035925
Synonyms: adenylate/uridylate-rich element binding; mRNA 3'-UTR adenylate/uridylate-rich element binding
Parent terms: is a mRNA 3'-UTR binding
Aspect: molecular function
Evidence codes: IBA biological aspect of ancestor; IDA direct assay; ISS sequence or structural similarity

Genes annotated directly (2):
- Cpsf160 (Cleavage and polyadenylation specificity factor 160): enables, ISS
- Tis11 (Tis11 zinc finger protein): enables, IDA PMID:25342740; IBA

Genes annotated directly: enables, IBA (9):
CG34354, Cpsf5, elav, fne, Rbp9, Rox8, Rrp42, Rrp45, trv
